Organism: Homo sapiens
Source: ChIP-Atlas target genes
Method: ChIP-seq peaks within 1 kb of the transcription start site, averaged over public experiments; at most 1,000 genes are listed

Genes ranked by mean peak score (1000):
TDRD7, SLC9D1, DCUN1D2, RAB14, GSN, GOLGA7, ZNF558, TEAD1, TM7SF2, GATAD2A, PIEZO1, RING1, UBE2I, DNAJC5, ZBTB7B, RNF187, FBRS, CAMTA1, CCDC106, KXD1, ZNF555, CDT1, HIBADH, GLI4, VPS9D1,
DNPEP, ANKRD31, NOTUM, QKI, THAP9, SEC31A, BEND3, SCAF1, KCTD18, TTLL4, PSEN2, TXLNA, NSUN4, ARHGDIA, ZNF77, SYPL1, PGAM5, NFIB, BACC1, RAP2B, KMT5B, ATAD3A, CCNL1, TCF4, ATP5F1E,
SLC35A4, APBB3, ZC3H6, CALR, SLC71A1, RAPGEF6, LRP2BP, ANKRD37, RPAP3, MTDH, IMMP2L, TIPARP, EIF4ENIF1, IDUA, YTHDF2, H6PD, CUL9, CCDC12, ZC3H4, PRRC2B, CERCAM, H2BC26, H2AC25, JADE1, ESYT2,
ANKRD12, D2HGDH, UNKL, P4HA1, SEC24B, SUN2, RASGRP1, NEK8, THAP7, RBM4B, JAGN1, TMEM214, FBXO48, APLF, EBAG9, MORF4L2, ARPC2, SLC16A1, ASXL1, MRPL40, HIRA, IVNS1ABP, AHCYL2, PABPC4, SKA3,
MRPL57, USP54, FRMD8, CLK3, POLR3H, PTBP1, NECAB2, FH, CCNY, AP4E1, RGS10, FAM227B, DTWD1, RABGAP1L, RTL10, GNB1L, NRARP, FBXO4, SEPTIN5, PPDPF, PAXX, HAGHL, CCDC78, TUBB4B, TMEM248,
VGLL4, CAPN15, FRYL, JUND, APRT, TLK2, SLC10A7, RUBCN, FYTTD1, SUV39H1, RTN4, RGL1, ARPC5, CREG1, KLHL36, ZNF696, PPP1CB, HEXIM1, S1PR2, GTF2I, PRMT2, CAPRIN1, SLC25A40, DBF4, ANXA5,
FBXL20, SPART, PCM1, TXNDC9, EIF5B, TAMM41, KIAA1586, TIMM17A, TRAPPC5, RNASEH2B, MLST8, MMAA, IRF1, PRAME, LRRC42, IFT25, CYREN, DENND4A, CEP83, ASB6, ATF6, TBPL1, MYLIP, SLC52A2, FBXL6,
XYLB, CDKN1A, FAHD2A, DEK, CCDC91, SAPCD2, MRI1, ZNF384, JAK2, CORO7-PAM16, CORO7, RHBDL1, TICAM1, PLCG1, ASF1A, DAGLA, RAP1GAP, CDK6, SCO2, DGKQ, WASF1, CDC40, ACHE, KIFC3, ACTN1,
NSD3, ZNF185, ZNF57, ZNF316, H3C15, H3C14, ZNF236, LRWD1, ALKBH4, KLHDC1, PPP1R18, TTC3, PIGP, KHDRBS1, FAM120B, SLC2A4RG, KMT2C, CSNK1E, DHDDS, TRIM24, RAB3A, MAP3K20, BAIAP3, WTAP, SOD2,
CTBP2, SLAIN2, TCP11L2, SMIM30, PPP1R13L, POLR1G, NFKBID, TMED7-TICAM2, TMED7, SMYD5, DDHD2, COMMD7, PHLDB1, BCAR3, HUS1, MIPOL1, RCC2, SLC1A4, OIP5, NUSAP1, TMEM170B, GPR158, VEGFA, SERPINB6, NADK2,
COTL1, MAFK, HP1BP3, ZNF584, DSCC1, RNF170, RHOBTB1, HOOK3, PPFIA3, C19orf73, SLC33A2, CFAP418, AEBP2, CCDC57, WRNIP1, KLF15, NOM1, RNF157, NFIC, MTPAP, ENO3, RHEB, TBC1D14, NR3C1, ZBTB12,
C2, HK2, RAB11FIP4, OTULIN, JARID2, MAT2A, BRK1, RANBP9, NAGPA, BTG2, CYP4V2, KCNH4, QSER1, ANTXR1, RCOR1, TUBB, ASMTL, KCNK5, PRICKLE3, ATAD3B, POFUT4, NME2, PYCR3, STK17A, UBE2N,
NUDCD2, HMMR, ARRB1, H3C2, YPEL2, ICE2, PKMYT1, ZNF263, SZRD1, CHCHD3, DNAJC11, SDHB, PCNA, CDS2, SFI1, TIRAP, COLGALT1, GALNT11, PFN4, FAM228B, COMT, MAPK6, CCSAP, ACSF3, BLVRB,
YIF1A, AKAP1, LMBR1, SGSM3, ABCC5, C11orf96, MYADM, MAP2K5, SLC4A7, MATCAP2, DNAH14, CCDC97, TMEM267, PIGW, MYO19, UBE2D3, MAP1LC3B, FBXO31, CBX3, TRAP1, RSBN1L, SLC7A5, TUT4, FUNDC2, PIGX,
CEP19, SEC63, PHOSPHO2, MAN2C1, CFAP210, ZDHHC14, SLC38A2, LRRC59, SMC5, HMGA1, GGH, EZH2, MIDN, MORC1, FNIP2, ADSS1, MTHFD2L, FKBP7, SYNJ2, DTD1, JOSD2, NRROS, WDR45, FAM156B, FAM156A,
KLF3, PPARGC1B, UHRF1, DYRK2, LPCAT4, PRSS21, FECH, ZBTB47, USP4, LRRC24, GAA, KHK, FLCN, LOC102724560, CBS, STXBP3, DISP3, BMP2K, CAND1, NRIP3, SHQ1, ZNF596, TMEM64, MIF4GD, UBE2R2,
MDC1, IQGAP2, PEBP1, H3C4, TEX15, KLF10, ZFP1, C5orf24, DAZAP1, NRL, DCAF11, PAXIP1, SETD5, ARID2, ZNF783, RIPK1, HERC2, PRDM15, OTUD1, KIAA1191, TEX264, APBB1, ZNF546, SCLY, MTF1,
DDX19B, PLD6, SLK, NFE2L2, CBLL1, ACTR10, RAB6A, GULP1, ATG5, SPCS3, ING1, RNF44, CCT7, RNF145, PGAP6, SNX25, MCRIP1, CFAP97, JMJD7-PLA2G4B, JMJD7, KCTD15, MECP2, ADARB1, ZNF721, PIGG,
CEP295, TAF4B, SLC27A1, BCL7C, APOLD1, TWF2, CSNK1G2, PXT1, KCTD20, PIGF, TBCD, TRAF2, JMJD8, KDM1A, CALU, SAR1A, JPT2, HIP1, GTF3C4, DDX31, POLM, BTBD10, RTKN, GPAT4, TMEM161B,
SAMD13, TMEM70, GDPGP1, CIB1, TBC1D24, ZNF800, UBALD1, GSE1, ATL2, SMCHD1, MACROD1, SS18L1, PSMA7, SLC45A3, SCRN2, ATXN2L, ZNF697, SLC25A24, CMBL, TIGD2, SH3GL3, DNAAF2, L3HYPDH, JKAMP, HNRNPH1,
DENND6B, NFKB1, LUC7L2, SLBP, MAN1B1, TCTA, RHOA, C2orf42, NCAM2, ZFTRAF1, GPX4, CNDP2, ARL8B, CARMIL3, ZER1, CAPN7, AGBL3, CELF6, DIAPH1, NAPEPLD, FOSL1, TMEM97, PXK, PLOD1, INSIG1,
CTCF, CACNA1H, ZNF891, ZNF10, ST6GALNAC6, CIC, ZNRF2, RPRD1A, SOS2, EEF1A2, MROH1, RPS19, RFX3, PGGHG, GALE, SNX17, EIF2B4, TBCCD1, CSK, AREG, IGF2BP3, RCAN1, POU3F1, PIP5K1A, ST3GAL3,
CMTM3, ITGB1BP1, CPSF3, CDK17, CBLB, TRIM45, NELFB, CNP, NEK6, NEIL3, IQSEC3, TMUB1, STK17B, RAB40B, HAPSTR1, TNFRSF1B, CHERP, PIGZ, RBPJL, DPF1, WDR27, C6orf120, TIFA, FAM117B, PLK5,
NSMAF, PPP2R5A, PIGU, TENT5A, ZC3H15, TMEM221, SHLD2, GLUD1, CLK1, DDX19A, SLC39A3, TUBGCP5, TESC, EDC4, MPZL1, PHETA1, ZNF598, TSLIG3A, PDCD5, MICOS13, HSD11B1L, JAK1, MAN1A1, CXCL3, MACO1,
KIFBP, MNT, LSM2, PPIL2, LBR, ZNF41, SLC25A4, TBX1, SLC7A6, ZNF554, VPS37C, KIF22, RAI1, PLCH2, FOXP1, SLC19A1, DDX39B, DRC5, LETM1, ACSL3, ACSL1, TBC1D31, EGR1, SYCE2, NOTCH1,
MEX3D, RCC1, REPIN1, CRELD1, SAMD5, EXOC6, SMIM12, MAP2K1, NEDD4, CBFA2T2, PPP1R26, LRP5L, NUP210, ISYNA1, MAML3, MAP3K5, MAN1A2, PLS1, RTF2, PRKAG2, FAABTP, SRSF11, CRIPT, CUL5, TRIM65,
TFEB, KCTD11, NOA1, LZTS2, QTGAL, DPEP2, FOXK2, ZCWPW2, AZI2, USP16, SELENOM, TPD52L1, FRG1, RAD52, PEX10, SNX8, MATR3, RAB3IL1, CSRNP1, BBS9, AXDND1, KDELR2, SLC10A4, TLK1, RPS27L,
CFLAR, MLXIP, ZC3H8, ZNF398, ZMIZ1, NTAQ1, USH1G, OTOP2, B3GALNT2, MGA, LZTR1, LIG3, DTX1, RWDD3, HSPG2, PDXDC1, NCOR2, AGO1, PXMP4, IGF1R, HBQ1, RAVER1, PATL1, VDAC2, SARS1,
FAM78A, PRDX1, SRI, SMG9, BTF3, TRAPPC9, MRPL19, GFPT1, ZNF813, DDX59, ALDH5A1, GNE, SUGP2, RPS2, ARMC6, LRRC56, TRMT2A, RANBP1, NOXA1, MRM3, GLOD4, DIPK1B, CNOT6L, OCEL1, TAOK3,
TUBB6, PHRF1, EOLA1, WDR6, SH2B2, ELOVL1, AHI1, PFDN4, CROT, MTRES1, ATP7B, ALG11, POMP, IGSF9, SRSF4, IFT46, PSMD9, HPD, PDXK, STUB1, PFAS, PARP1, HMG20B, RMC1, PPM1B,
MYC, NUDT8, FITM2, VDAC1, ASIC4, ZFP36L1, UGDH, RPP25, PRDX4, AUNIP, CLTB, PSMG1, GNB1, PHF1, MXD1, PABIR3, PABIR2, BACH1, KIF13A, VWDE, NAXE, RPL26, NUP214, NUDT2, KIF24,
FBXW8, PANX1, KDM7A, B9D1, ADAM17, SMARCA4, FBXL19, MRS2, TCF3, ENTPD4, C1orf159, VSIR, INAFM1, STMN1, RSAD1, FDPS, MARCHF4, KCNQ4, SEPTIN11, ZNF3, TPGS2, MFN1, CIAO2B, CES2, RNF19A,
ZNF202, ZBTB14, PPP6R1, CD164, CAMK1D, LCLAT1, TXNL4A, RBFA, ENOSF1, CYB5A, MISO1, SUSD3, POLR2B, XPC, LSM3, LARP1, CPPED1, TRAPPC10, LZTS3, STOM, RHOQ, DRC8, ATP6V1E2, CITED1, SLC25A22,
TMEM50B, PIP4K2B, PSPH, PSME1, CCT6A, ELP6, PCSK6, DGKE, C17orf67, MFF, TENT4A, PHF19, ADK, TRIM16, SPSB3, DNMT3B, ABCB6, ZNF468, SSBP4, PTGR2, MTRNR2L8, GOT2, JUNB, PCMTD1, ARMH3,
TMEM35B, PCGF5, CHAMP1, DECR2, SEC24D, KDM5B, IKBKG, G6PD, VAV2, LRP12, TAX1BP1, ZNF497, SUPT3H, ZNF326, TOP3B, RIC1, FOXO3, UBE2D1, MALSU1, BAZ2B, N4BP2, ENDOV, FARP2, PLPBP, PDGFA,
CORO2A, RIMKLB, USP25, GRAMD4, THEM6, PDP1, CHSY1, C2CD5, ZNF571, ZNF540, NUDT16L1, ZZZ3, PAGE1, KLHL5, FGF22, P3H4, IST1, RNPS1, CDC42BPG, SLC25A1, PNPLA2, FAAP20, HINT2, ARHGAP45, SCCPDH,
TGM2, CEP72, SPG21, INO80B, GNB4, SSBP2, ZNF778, GDPD5, ALAD, IDH3A, MRPL4, FASN, REEP5, RASSF1, RUNX1, CMPK1, ATP5PO, VRK1, HMGN2, MCF2L2, TMEM184B, EIF3CL, EIF3C, PTGR3, TICAM2,
ADCY3, TLR5, ELOVL2, ZSWIM8, ZNF7, TUBGCP6, ING3, FAM53A, PTPN12, SESN1, CEP57L1, TRMT112, PRDX5, VPS8, NUS1, FNDC10, CDC37, HES4, SREBF2, EIF4EBP1, IMP3, YIPF3, PRDX2, POLR1C, HDDC3,
CPEB2, PRMT2IP, PRXL2C, PAIP1, NDUFAF6, CCNE2, REV3L, IFRD1, AARS1, HCN2, FAM241A, GEMIN8, CCDC6, ZBTB35, TUBGCP3, CD83, PHF10, SLC75A1, POLI, SURF4, PWWP2A, ZNF341, NDUFC2-KCTD14, NDUFC2, MXI1,
ZNF33A, RAB36, LEPROTL1, HUWE1, RNF4, DHRS13, LTBP1, GIPR, DCTD, LOC101927572, H3C7, ALKBH6, PCNT, C21orf58, ELL, OST4, SLC25A30, AGPS, SPPL2B, OSBPL3, LSM7, GAMT, DPP7, SHB, SAMM50

Factor: SAFB (scaffold attachment factor B)
